Organism: Sus scrofa
Source: Gene Ontology annotations
Aspect: biological process
Evidence codes: IBA biological aspect of ancestor; IEA electronic annotation

Genes annotated directly (1):
- COX2 (cytochrome c oxidase subunit II): involved in, IBA

Genes annotated directly: involved in, IEA (7):
A0A8W4F6I5, A0A8W4FK40, ND4, ND4L, ND5, NDUFA7, NDUFS1

Further genes annotated to more specific terms (69):
A0A286ZQJ2 A0A286ZVX2 A0A287AX33 A0A287BND8 A0A4X1TZ73 A0A5G2RCF3 A0A8W4F6P1 A0A8W4F7P5 A0A8W4F9M6 A0A8W4FDZ8 A0A8W4FGL8 A0A8W4FJH2 A0A8W4FKW4 A0A8W4FNI8 A0A8W4FNT0 COX3 COX4I1 COX4I2 COX5A COX5B COX6A1 COX6A2 COX6C COX7A1 COX7A2L
COX7B COX7B2 COX7C COX8A COX8B COX8C CYC1 CYCS CYTB F1RHI4 I3L7G3 I3LCB9 LOC100519295 LOC100522842 LOC100621347 ND1 ND2 ND3 ND6 NDUFA10 NDUFA11 NDUFA8 NDUFB2 NDUFB6 NDUFB8
NDUFB9 NDUFC2 NDUFS3 NDUFS6 NDUFV1 NDUFV2 NDUFV3 SDHA SDHAF2 SDHB SDHC SDHD UQCC3 UQCR10 UQCR11 UQCRB UQCRFS1 UQCRH UQCRQ

GO term: ATP synthesis coupled electron transport
The transfer of electrons through a series of electron donors and acceptors, generating energy that is ultimately used for synthesis of ATP.
Identifier: GO:0042773
Parent terms: is a respiratory electron transport chain; part of oxidative phosphorylation
Child terms with annotated genes: mitochondrial ATP synthesis coupled electron transport (73)
